GLS
Homo sapiens, miEAA, NPInter mature

microRNAs (135):
- hsa-miR-221-3p
- hsa-miR-515-3p
- hsa-miR-361-3p
- hsa-miR-3065-3p
- hsa-miR-203a-3p
- hsa-miR-548c-3p
- hsa-miR-154-3p
- hsa-miR-1302
- hsa-miR-1270
- hsa-miR-103a-2-5p
- hsa-miR-3146
- hsa-miR-450b-3p
- hsa-miR-106b-3p
- hsa-miR-769-3p
- hsa-miR-539-5p
- hsa-miR-573
- hsa-miR-520f-3p
- hsa-miR-200b-3p
- hsa-miR-3192-5p
- hsa-miR-138-2-3p
- hsa-miR-4270
- hsa-miR-3148
- hsa-miR-890
- hsa-miR-620
- hsa-miR-16-1-3p
- hsa-miR-105-3p
- hsa-miR-432-3p
- hsa-miR-3143
- hsa-miR-342-3p
- hsa-miR-660-5p
- hsa-miR-490-3p
- hsa-miR-4284
- hsa-miR-619-3p
- hsa-miR-7-1-3p
- hsa-miR-378c
- hsa-miR-93-3p
- hsa-miR-494-3p
- hsa-miR-130b-3p
- hsa-miR-1264
- hsa-miR-20a-3p
- hsa-miR-205-3p
- hsa-miR-3126-3p
- hsa-miR-425-5p
- hsa-miR-130a-3p
- hsa-miR-607
- hsa-miR-21-3p
- hsa-miR-922
- hsa-miR-187-3p
- hsa-miR-449c-3p
- hsa-miR-3156-5p
- hsa-miR-20b-3p
- hsa-miR-186-3p
- hsa-miR-302c-3p
- hsa-miR-200c-3p
- hsa-miR-520g-3p
- hsa-miR-23b-3p
- hsa-miR-429
- hsa-miR-3121-3p
- hsa-miR-222-3p
- hsa-miR-4291
- hsa-miR-601
- hsa-miR-621
- hsa-miR-550a-5p
- hsa-miR-126-3p
- hsa-miR-149-3p
- hsa-miR-7-2-3p
- hsa-miR-766-3p
- hsa-miR-580-3p
- hsa-miR-1178-3p
- hsa-miR-144-3p
- hsa-miR-425-3p
- hsa-miR-23a-3p
- hsa-miR-34b-3p
- hsa-miR-17-3p
- hsa-miR-3133
- hsa-miR-519c-3p
- hsa-miR-192-3p
- hsa-miR-524-3p
- hsa-miR-122-3p
- hsa-miR-520d-3p
- hsa-miR-3123
- hsa-miR-1183
- hsa-miR-106a-3p
- hsa-miR-499a-3p
- hsa-miR-549a-3p
- hsa-miR-630
- hsa-miR-3162-5p
- hsa-miR-369-3p
- hsa-miR-448
- hsa-miR-23c
- hsa-miR-2115-3p
- hsa-miR-27b-3p
- hsa-miR-548v
- hsa-miR-519d-3p
- hsa-miR-214-3p
- hsa-miR-4325
- hsa-miR-340-3p
- hsa-miR-32-3p
- hsa-miR-519e-3p
- hsa-miR-143-3p
- hsa-miR-376a-3p
- hsa-miR-613
- hsa-miR-655-3p
- hsa-miR-4262
- hsa-miR-520h
- hsa-miR-452-3p
- hsa-miR-431-3p
- hsa-miR-142-3p
- hsa-miR-570-3p
- hsa-miR-486-3p
- hsa-miR-137-3p
- hsa-miR-519a-3p
- hsa-miR-219a-5p
- hsa-miR-1251-5p
- hsa-miR-548u
- hsa-miR-1305
- hsa-miR-371a-3p
- hsa-miR-485-3p
- hsa-miR-376b-3p
- hsa-miR-450a-1-3p
- hsa-miR-519b-3p
- hsa-miR-590-3p
- hsa-miR-1909-3p
- hsa-miR-526b-3p
- hsa-miR-409-3p
- hsa-miR-548p
- hsa-miR-383-5p
- hsa-miR-4307
- hsa-miR-200a-3p
- hsa-miR-181a-3p
- hsa-miR-551b-3p
- hsa-miR-9-3p
- hsa-miR-33b-3p
- hsa-miR-2054
- hsa-miR-3074-3p
